# MHHES1

Organism: Homo sapiens
Source: Harmonizome dataset CCLE Cell Line Gene Expression Profiles
Set type: cell line
Association: gene-cell line associations by differential expression of gene across cell lines
Measurement: gene expression by microarray

High expression (567):
ARX, CLUL1, PAX3, HOXD13, EFNB1, SIK3, LOC100506331, HOXD11, RBM11, HOXD10, LIPI, POU6F1, GNA14, ZC3H6, KANK3, ZFC3H1, SYCP1, SAG, HES1, HOXD9, AASS, RAVER2, RNF169, LOXHD1, MNT,
WDFY1, XG, NKX2-2, LOC401463, SALL1, LIN7A, GLG1, ALDH9A1, HOXC11, TULP3, FAT4, DLG2, RSBN1, SIRT1, OTUD3, NUDT11, YPEL5, L3MBTL3, LOC100287896, PLEKHM3, BCL11B, PRAC1, PEG3, ZSWIM6, HGC6.3,
FADS1, SLC35F3, USO1, UBE4B, CHD3, ATP1A1, LONRF1, PAPPA, MTR, ZNF704, RFTN2, TAFA5, HOOK1, PNPLA3, DIMT1, WDR33, PAX7, VMO1, ZIC3, TTLL6, HELZ2, EPB41, SIRT4, TSPYL2, COL21A1,
TENM1, CLCN6, EIF4G3, RBM27, RAB33B, ACACB, XPOT, ISM2, OTX2-AS1, R3HDM2, SLC25A34, HOTAIR, LRP6, PKNOX2, BHLHE22, CYP4F22, MAB21L3, NEUROD6, SCNN1G, TNFAIP6, LPAR4, OLFML3, SPEN, GLI2, ZMYM4,
KDSR, TOR1B, PTPN13, ACTN2, OTUD1, HIF3A, ABI2, AMN1, ATP11C, PAFAH1B2, MAP3K2, PRAC2, NPY1R, HMCN1, IGF2BP1, LINC00189, TRAV6, PTGER3, SYNPR, CAPN6, PGLYRP2, TBX1, MSANTD2, HS3ST4, NELL2,
SNORA72, LOC100506274, ZNF16, LOC100130428, RBBP6, EGF, AMMECR1L, SPIN1, MACROH2A2, APCDD1, JAK1, NRDC, ZC3H11A, IRS1, DDHD2, GIGYF2, ZEB2, OTX2, ADRB3, OPCML, WHRN, NPY5R, PRSS35, IPO9, FDPS,
CIT, ZBTB34, SIM2, ATXN2, PUM1, PP12719, TCEA3, R3HDM1, ZKSCAN2, EWSAT1, ASPM, KDM4A, SVBP, SPATA6L, DLX3, SLC24A3, LRP1B, AMER2, TRMT9B, HOXD8, EPC1, MSS51, ZFPM2, ADGRA2, LRRC4C,
CCND1, COG7, CSAD, HMGXB4, PHGDH, ZYG11B, HP1BP3, CITED2, GFOD3P, CACHD1, SPHKAP, CD163, SHISA6, ATP7A, DLX4, IQGAP3, ADRA1D, LARS1, SLC26A10P, TIPARP, USP33, SALL2, ITM2A, CDKL2, RGS7BP,
NXPH2, STEAP2, NCKAP5, RLIM, LOC100506473, CAPRIN1, TSC1, APPBP2, RGL1, ZNF652, JPH1, ABHD6, LOC100507557, UBE3D, RASL12, CLEC4F, SLC30A5, CSRNP3, CIROZ, TRIM25, ARHGEF10, PAX1, MAFB, JAKMIP2, PPP1R12A,
PCDH17, WDSUB1, MYOM2, KLHL15, PHF21A, ARHGEF12, POU3F1, PHOSPHO1, L1TD1, ATG16L1, TMEM100, TBX5, SOX6, ARK2C, BDP1, KANSL3, RERE, KLHL8, TMEFF2, RNF141, ZNF618, SIAH3, MEIOB, BRWD3, KIF1B,
LOC100130502, SFPQ, ATG4B, AEBP2, AK7, NFIA, PEX14, MMAB, TARDBP, ADRB1, KPNA6, CUL5, LOC100288637, INO80D, RNF10, ECPAS, BICRA, MBD6, ULK2, AKAP7, HOXB13, CCDC8, CCDC90B, INPP5E, TOX2,
KCNN1, POC1B, RIGI, IL1RAP, CDC37L1, PEG3-AS1, CCK, CCDC140, ZDHHC3, EGFLAM, SRSF5, FRA10AC1, NMI, ADAR, C19orf81, CBR3, LMO3, SNHG11, PPP1R1A, SIN3B, LINGO1, RSF1, KLHDC1, CLCNKB, ANKFY1,
PNISR, USP30, KASH5, EED, MYO10, SLITRK3, MAPT, FAM181B, CYRIA, EFCAB7, ISG15, TRHDE, EIF2AK2, PREX1, KYAT3, LINC02381, HEATR6, THAP2, ZNF154, TLK2, OAS2, NPAS3, NINL, TEKT2, MIER1,
HEATR1, PHF13, C17orf67, FDX1, CRLF1, ZNF709, LMX1A, TMEM198B, CCNL1, RBMXL1, TMEM47, TRAV5, RAB5B, TMEM91, EP400, TSPYL5, ASGR1, TUT4, OAS1, UBXN7, LOC100507311, LRATD2, KDM5B, H6PD, JDP2,
PARM1, DCHS2, KMT2A, ZNF605, EBF3, CLASP1, STON1, ERCC3, TNKS, METTL22, DNAJC12, PRR11, GRP, IFI44L, RSRC2, LOC100506718, SPATA6, CEP290, NDST4, GAS1, DNAJC27, ZNF835, VAX2, TRPM4, NCAM2,
ZNF467, PKN2, IFI16, HOXC4, ALG9, FBXO36, TMEM132B, PCSK9, COLGALT2, SRSF11, DIXDC1, MSMO1, CEP95, SIX3, ENTPD4, PABPC4L, DPYSL2, KIF14, RNF41, FADS2, ELF2, HECTD4, LOC100506870, TRIM69, KMT5A,
ZBTB41, PAPSS1, LDB2, IFIH1, IFIT3, USP28, CALCOCO2, ZXDA, STARD9, MAPT-AS1, RTKN2, CCDC77, ZNF565, GKAP1, TIGD1, ZNF514, CUX2, HOXD4, CD99P1, EXOSC10, GRK5, SPOP, GRM2, ERFE, POGLUT3,
RO60, NEMP2, HECA, EGR2, DENND2C, SH3GL3, LINC00466, RIPPLY3, PPP1R15B, SP110, CSPG5, HSD17B2, SARNP, TMEM117, PRRC2B, HIPK1, MBD5, OAS3, NTNG1, FGF13, PHF2, FNBP4, ZNF678, EPHA3, KCTD18,
ZFP37, PADI2, RPH3A, UBE2QL1, USP48, PLA2G3, PRDM10, ZNF624, DCAF12L2, SERPINF1, SARS1, PPP6C, CNOT2, CLN8, SP3, CLTC-IT1, ATP1B2, OBSCN, KATNAL2, NCKAP5L, GYG2, EXOSC7, GABRA2, AARS1, ZCCHC12,
ETV3, ZBED6, LOC90834, ALS2, SLC17A8, PAX6, ARID2, TBC1D9, C7, TRIM5, LTBP4, ZIM2, KCNAB3, IFT140, SOX12, ALX1, DGKD, PLEKHA8P1, SPATS2, KYAT1, IRF7, IFI44, DCLRE1B, HOXC6, ANO4,
CACNA1G, MAP2K5, ZNF25, HOXC12, CPB2, LOC145474, DBT, SLC71A1, ZCRB1, PRCP, SSH1, AMZ2P1, CYYR1, ATXN2L, TSPAN11, DUSP6, DKK2, DLGAP1, BAZ2A, CROCC, NEXMIF, OSCP1, IFIT5, VPS37D, SLC10A7,
BUD13, PCDHAC2, SHF, DAB1, RPL31, SPCS2, RNF2, ZBTB43, PNMA8A, TAFA2, JUN, DOK6, GRIK5, DAPK1-IT1, SLCO5A1, CALCRL, IL11RA, FCGRT, BBS4, ATXN7L1, CIRSR, DAPK1, WDR47, GRPEL2, ZNF362,
TARBP1, HELZ, IQCN, TDRD7, TRIM65, FZD1, DCAF6, PSRC1, MERTK, MYPN, LMF1, GOT1L1, TTC28, NIBAN1, SFRP2, CLVS2, NUCKS1

Low expression (892):
VMA12, ECE2, SEPTIN12, NABP2, PSMB3, TRAV24, PSENEN, THAP7-AS1, SPCS1, FUT7, LINC00494, SLC30A2, ACTC1, CKM, SDF2, SAMD15, SLC47A2, CRISP2, JAGN1, TMEM208, FOXB1, RIN1, KRTAP5-9, FOXN4, AHSP,
CD27, LINC01565, CCRL2, LELP1, WDR1, LCN12, MAGEA4, PLPPR4, LYL1, RPS6KA4, IZUMO1, PIGW, GDF3, SLC9A2, OXT, LOC100134368, EMC3, CLPS, CCDC134, LINC00184, RBKS, MYO19, MBL1P, LDHC, DPH3,
CISD3, TMEM165, OR10J1, GALNT9, C1RL-AS1, GMPPB, APEH, RELL2, GEMIN6, CWC25, RAB5A, ENTPD2, STRA6, AATF, GPR45, PLA2G2F, KLK11, MIEN1, ARPC4, OSBP2, FRMD8P1, PPP4C, TTC22, SDF2L1, AP1B1,
RNF17, AIF1, HPGDS, FNDC7, ASPG, CASR, COMTD1, AGTR1, LOC285627, LOC100129617, TMEM62, DLL4, VIP, ORMDL3, CEACAM7, EVX1, TUSC2, SDHAF1, CFAP157, ITPRID1, VSX1, APC2, CCL24, ATP6V0B, ASL,
DDA1, BRMS1, PGP, C9orf50, SRPRB, TLCD1, GRPEL1, CRYBB1, TFF1, APLN, POLDIP2, SELENOS, PROP1, FITM1, MPV17L2, GLYATL2, POMP, FEZF2, RSPH6A, PSMD6, PYY2, BLOC1S4, FIS1, SLC2A9, TDH,
RAB5C, SLC25A39, CASP14, ATP6V0D1, PSMD11, AAGAB, DCT, CACNA1A, FIBP, CHD5, TMEM179B, CYB561D2, APCS, UQCC5, TSSK2, PRDM5, LAMP1, NOL6, TFRC, ALDH3B2, SLC38A3, GPATCH2, NEK9, ZNF503, TAF10,
TREML4, PRSS1, ASPDH, AGFG2, COX7B2, WIPI1, CYREN, TEX44, ALG3, DRC7, PNO1, FNDC5, PGAP6, GBE1, KRT79, MYH11, GNRH2, FLJ39080, GHRLOS, MIA2, TMEM198, PRM3, NEUROD4, PLA2R1, PIGS,
KCNIP3, ABHD11, TMEM9B, GHDC, AMZ1, DDX52, NRL, AQP9, TOMM6, ZNF503-AS1, ERLN, OXSM, POP5, LOC100506379, SLIRP-OT1, COPRS, NME6, NPPB, BLTP2, RTBDN, PRAG1, TEX261, CHCHD1, TANGO2, COA8,
RPUSD3, KRT71, GGN, KCNC2, KRT10, TRAV26-2, LRRC32, ABCA17P, WNT4, SHISA9, XRCC4, LOC257396, NR1D1, RNASE7, KCNK10, LOC100128164, STYXL2, ZNF524, CCDC51, TCF21, PRDM9, DRD2, SHROOM1, AUP1, LOC151484,
TFF2, H1-6, EGFEM1P, TRABD2A, LY6D, ZSCAN4, KHDRBS2, SMIM12, MRPL40, TMC2, CCDC159, OTUD7A, MANBA, TTC12, LINC00310, CLEC4D, FRMPD1, ERN1, SMIM2-AS1, HDAC11, PDCD10, SDK2, CYP11B1, CCNE1, APOA2,
SPRYD7, IFNW1, LOC146513, PRADC1, DBNL, TCTA, CLDN9, DEFB121, TGFBR1, GALR1, STK33, ZACN, ADRM1, PDCD1, ATP6AP2, KCNJ9, FRRS1L, CAMK2N2, OMG, GALNT1, SMCP, TLR6, SACK1E, EPHA8, MMP24,
SEMA7A, KLK6, SIVA1, AKAP4, AEN, SFMBT1, OSTF1, SOCS4, MESP2, UCHL3, HNRNPAB, GPR171, CUL9, PSME3, H1-7, CATSPER1, CIMIP2C, PIGG, DES, CYTH4, TMED8, CORO6, CARMN, KLK4, SPRR4,
CYP4B1, DOCK9, CHCHD2, SLC35E4, GBP5, PLCZ1, SOAT2, DHRS7, SEC11A, CORO1A, ACTR8, SELE, CADM3, RORC, FGD2, RTP3, IFT20, SUSD4, LOC100507065, SPATA4, CHRNA4, MTMR14, CNTN1, FBXL19-AS1, FUT6,
ATG7, MSRB1, RRP9, TBC1D10C, NAA10, ESRRA, CCDC85A, ZNF221, PDIA2, MMP17, GNAO1-AS1, STIMATE, EFCAB6, TEX35, HLX, LINC02078, SPSB4, CLN6, CSH2, TUBAL3, SPAG8, TRMT61A, UTP6, RAI2, HYAL2,
PEX39, TIMM10, LOC441204, LOC100289361, NAT2, SOX15, SELENOK, IGKC, OR1A2, CARD9, LOC286359, CARMIL3, FKBP6, MC3R, C3orf62, TIMP4, NECTIN1, SCAND2P, BRK1, REX1BD, CCDC88B, PVRIG, EPHA6, LRPAP1, PHF24,
SLC43A2, IRF5, LOC400958, PRELID1, RFT1, BANF2, CFAP184, GUCA2B, CLDN19, NTRK1, CNTFR, MATN4, MICOS10, PCDHGC4, LMNTD2, TACR1, LOC100129476, DRD4, FAM120AOS, SSTR4, LOC100505853, OR5E1P, ACAN, BMP3, WIPF2,
CISH, SYT8, FTHL17, RAD51D, KRTAP2-1, NDUFAF3, ADAM20, BIN2, MAEA, NR1I3, LINGO3, LIX1, UGP2, KCNH7, DAZL, TCL1A, PCDHGA1, ADRA2B, COX14, TRPM5, PIGP, LOC100131496, B3GALT5-AS1, MRPS12, COMMD4,
IL1R2, GJD3, CPD, POU6F2, GPR137, LINC01547, SLC25A13, GBP6, DDX3X, DNAAF1, OPTC, CST13P, LYNX1, OTX1, SEC14L4, BTK, C11ORF48, WFDC6, FHIP1A, TAS2R16, ZNF207, OLIG3, SCN5A, ADGB, GRM1,
ACTL6B, LOC100631378, ERI2, APOA5, MAPRE1, MFSD2A, CLTB, DNAH3, CACNB1, PREX2, RAB27B, LSM3, CST1, LOC100126784, DUSP21, LIPJ, TATDN2, A1CF, CASTOR1, OR1Q1, CFAP61, METTL27, ARHGAP22, KRT72, PARP3,
TMEM14A, CD33, CELA3B, PDCD1LG2, RIC3, TEKTL1, MCMDC2, USP12, SLC2A11, LOC100505878, PRSS22, ATP2B2, LHFPL5, MTUS2, PIP, ARF4, LPO, CRHR1, KCNA6, TEX26, WDR49, LILRA2, RGS8, TRNT1, E2F4,
MELTF, CDH26, LOC339298, DNAH6, PEX26, DPM2, MFSD1, MRPS10, GABRA5, PROZ, B3GNT4, MCHR1, CBLIF, EMC7, EIF6, TSKS, SEC13, TTLL10, EIF5, KCNQ1, DDT, ERAL1, ANKRD18A, ELOA2, MSMB,
HARBI1, ANKRD37, CA4, SPATA16, CEMP1, KRTAP1-3, SACK1A, HABP2, OST4, TMEM175, CFAP68, LENEP, CDH16, MGC12916, RPL13AP17, RETN, PEX11G, DHRS11, KCNK13, VSNL1, CALB2, LOC285000, PRSS33, LCK, SLC6A4,
SDSL, ASMTL-AS1, APBB1IP, ECSIT, CD180, PDHA2, MYH6, CACNA2D2, RUNDC3A, CNFN, PHACTR2, LIG4, MAP6, C1QA, DNTTIP1, ARPC1B, ZAP70, SLC12A9, RUNX1, PDE12, CCL28, IL38, GALNTL5, APOBR, CAMK2B,
GFRA4, ARF6, FAM216B, MAT2A, CCL18, PMS2P1, H19, MMD2, FLG2, CIMAP1A, NDUFAF8, TRIM7, DNASE1L1, CEACAM1, MYH7, PTPRZ1, SLBP, C19orf53, AZGP1P1, LSMEM2, H3C8, ZNHIT3, DMRTA1, IKBKE, PHKG2,
ZFY-AS1, RHOA, DNAJB11, MFSD12, HEBP2, GPD1, TTLL9, ICOSLG, PPP4R1L, SEC14L2, MYH14, SERPINA3, STARD5, ACE, GRIN3B, NCR2, LRRN2, ASCL1, ACSM5, CSDC2, VSIG1, NODAL, ZBTB49, PRSS50, CIB3,
PTRH1, SLC39A5, OR2L2, LINC00317, CLPTM1L, GPX5, LOC100049716, YKT6, DCTPP1, ADCYAP1, CFAP276, DDX4, TTC7A, TSPAN16, KCNH6, AMBP, MGST2, COL7A1, MATN1, C3orf22, KRT16, LOC100506014, CABP4, PIEZO2, STARD3,
C10orf55, GPR12, LOC100506319, MRM1, SLC22A11, GLB1, VEPH1, ADARB2-AS1, TADA3, MMP27, PRRT3, LOC340357, C22orf31, UFD1, STBD1, OTOS, APOL5, USP29, C7orf25, ANKRD22, DNAH12, PRRG2, KLHL34, ACAA1, LILRB5,
LOC100507516, CPA5, LPAR3, TRIM29, BMX, FCN1, LTF, POTEKP, NUDT16, SFRP1, LOC100130548, GABRA3, MYO3A, LOC286178, ADGRB1, VNN1, TMEM270, GSS, NLRC3, WFDC10B, GPR4, UBAC2-AS1, DUSP15, SMIM43, AMELY,
GJC2, LOC100507670, PNMT, LOC100506558, NKAIN4, LAMA4, CYP1A2, GAB4, MANF, TMX2, CCDC13, KIRREL3-AS3, MYH15, CLEC3A, HAO2, ZNF385B, SELENOT, MAGEA10, NPM2, GM2A, LINC00301, KRT6C, CSTB, TPRG1, KRTDAP,
CYP1A1, HMGB4, CFAP221, IRF4, TNNC1, STX3, ZFP57, CFAP57, NKIRAS2, MBLAC1, CALCR, OR2K2, GCKR, PECAM1, LOC100505932, CPED1, C6orf118, PEX16, HERC3, SIGLEC8, LRRC74A, PSMB10, BTBD16, CMTM6, SFTPC,
GFM1, ZBTB42, LSP1, ANGPTL6, ASB10, TUT1, CACNA1C, TSACC, SCO2, FLJ32154, RLBP1, TM4SF5, TEX29, LRTM1, SNX14, CRYBG3, LOC100505851, BAG1, ZFAT, LOC285819, PIK3IP1, TRAIP, MAG, CXCL12, TXK,
ECSCR, IL16, IGHE, CHGB, S100A12, DNAJC7, C10orf62, KLK7, GHRHR, ZNF503-AS2, DPYS, INSL3, NDUFS6, CFAP119, CDHR2, STAG2, ADGRL3, BCAP31, ROGDI, PIR, MANEAL, MEA1, NEUROG1, MIR3936HG, BOLA3,
PATE1, CTBP1-DT, CD2BP2, SLC35F6, CCR1, SPATA31H1, PART1, RPN1, CD79B, RPN2, TNIP2, LINC01588, RPS6KB2, MAN2B2, MPO, PLEKHG6, ZBTB32, SPRN, POC1A, PDZD7, CYP2A13, POLE4, KCNC4, OLIG2, IRAK1,
NDOR1, AFP, DPH2, SYN1, GATA1, ATP1A2, GIT1, THUMPD3, NSUN5, SORBS1, ANTKMT, LCN1, SLIT3, KRT81, SNHG9, ST6GALNAC2, GREB1L, SLC46A1, IQCH, NRK, GPX2, ARHGAP5-AS1, HMMR, DNAJC30, SLC6A3,
PNMA8B, CLDN7, CLCA1, CIMAP2, LHFPL1, CREB3, TMEM115, NOX1, GARIN4, NCEH1, DNMT3L, KCNK3, SPIRE2, HBE1, TM6SF2, GFM2, BLCAP, MYL11, S100A9, IGFBP1, CT62, TEX38, ALS2CL, IL12RB1, LEKR1,
NRXN1, RDH12, AVP, TAGLN2, WDR88, CCDC85B, KCNH1, TRIM55, MIR1-1HG, CD300C, DRD3, CBARP, MAPKAPK3, IDO1, OPRD1, ATP6V0E1, GAP43
